Organism: Homo sapiens
Source: miEAA, NPInter mature

microRNAs (3):
- hsa-miR-29a-3p
- hsa-miR-29b-2-5p
- hsa-miR-29c-3p

microRNA set: DAB1
